Organism: Mus musculus
Source: miEAA, miRTarBase mature

microRNAs (12):
- mmu-miR-101a-3p
- mmu-miR-101b-3p
- mmu-miR-101c
- mmu-miR-1192
- mmu-miR-1904
- mmu-miR-1950
- mmu-miR-298-5p
- mmu-miR-3089-3p
- mmu-miR-495-3p
- mmu-miR-544-3p
- mmu-miR-669g
- mmu-miR-709

microRNA set: Chml
